Organism: Danio rerio
Source: Alliance of Genome Resources disease annotations
Evidence codes: IEA electronic annotation

Associated genes (8):
- mhc1uba (major histocompatibility complex class I UBA): implicated via orthology, IEA based on HLA-A (Hsa)
- mhc1uma (major histocompatibility complex class I UMA): implicated via orthology, IEA based on HLA-A (Hsa)
- mhc1zba (major histocompatibility complex class I ZBA): implicated via orthology, IEA based on HLA-A (Hsa)
- mhc1zca (major histocompatibility complex class I ZCA): implicated via orthology, IEA based on HLA-A (Hsa)
- mhc1zda (major histocompatibility complex class I ZDA): implicated via orthology, IEA based on HLA-A (Hsa)
- mhc1zea (major histocompatibility complex class I ZEA): implicated via orthology, IEA based on HLA-A (Hsa)
- mhc1zfa (major histocompatibility complex class I ZFA): implicated via orthology, IEA based on HLA-A (Hsa)
- mhc1zja (major histocompatibility complex class I ZJA): implicated via orthology, IEA based on HLA-A (Hsa)

Further genes annotated to more specific terms (132):
ace, adamts13, adipoqa, adipoqb, agt, anxa5a, anxa5b, arpc2, bdnf, bfb, c3a.1, c3a.2, c3a.3, c3a.4, c3a.6, c3b.1, c3b.2, cav1, ccl20a.3, ccl20a.4, ccl20b, ccl20l, ccl35.1, ccl35.2, ccl38.1,
ccl38.6, ccr2, ccr6a, ccr6b, cd86, cfb, cfbl, clu, col1a1a, col1a1b, cp, csf1a, csf1b, ctss1, ctss2.1, ctss2.2, ctssl, cxcr3.1, cxcr3.2, cxcr3.3, edn1, elna, elnb, esr1, esr2a,
esr2b, f11r.1, f11r.2, f2, fbn1, fli1, fli1rs, flt4, fosl2, gpx3, gstm.1, gstm.2, hgfa, hgfb, hmgb1a, hmgb1b, hnrnpl, hnrnpl2, icam3, ifng1, ifng1r, igfbp3, il10, il13, il13ra1,
il17a/f1, il17a/f3, il1b, il23r, il4, il6, irak1, jak2a, jak2b, jam3a, jam3b, kdr, lta, mhc2daa, mhc2dga, mmp30, mmp9, ngfa, ngfb, pecam1a, pecam1b, pgfa, pgfb, ptgs2a, ptgs2b,
ptpn22, rbp4, selenop, serpine1, serpinf2a, serpinf2b, si:busm1-194e12.8, si:ch211-226m16.2, si:dkey-78a14.4, si:dkey-78a14.5, si:rp71-1f1.5, slc11a2, stat4, tap1, tap2a, tap2c, tap2t, tgfb1a, tgfb1b, tgfbr1a, tgfbr1b, tlr2, tnfa, tnfb, top2a,
vegfaa, vegfab, vwf, wrn, zgc:101040, zgc:103601, zgc:123107

Disease: scleroderma
A rheumatic disease that involves the abnormal growth of connective tissue, which supports the skin and internal organs.
Identifier: DOID:419
Synonyms: dermatosclerosis
Parent terms: is a rheumatic disease; is a collagen disease
Child terms with annotated genes: systemic scleroderma (130); localized scleroderma (7)
